# COMPOUND R-16 [PMID: 21967808]

Organism: Homo sapiens
Source: DGIdb

Targets (5):
- IRAK3 (interleukin 1 receptor associated kinase 3): inhibitor; GuideToPharmacology
- SBK3 (SH3 domain binding kinase family member 3): inhibitor; GuideToPharmacology
- MET (MET proto-oncogene, receptor tyrosine kinase): inhibitor; GuideToPharmacology
- ULK1 (unc-51 like autophagy activating kinase 1): inhibitor; GuideToPharmacology
- TIE1 (tyrosine kinase with immunoglobulin like and EGF like domains 1): inhibitor; GuideToPharmacology
